Set: SEC21
Species: Saccharomyces cerevisiae
Database: YeastEnrichr library PPI Hubs BioGRID 2018
Set type: interaction partners of the named gene

Genes (82):
COP1, RET2, BOS1, HOB2, RBD2, SLA1, ATG8, COG2, TRS120, VID30, EMP46, VAM6, DUG2, EMP47, SEC26, SNA3, DHH1, SUP35, TIF34, ERV41, VPS15, VPS34, MCM3, ESA1, RSP5,
COQ9, UBC, MST27, LAM5, BET1, ULP1, ATG9, ATG14, GEA1, SPT10, NAB2, PTC7, RPN11, WBP1, ECM29, ATG13, PSG1, ATG27, LSM2, RPN10, SEC2, SEC13, SPB4, SBP1, RET3,
VPS30, ATG2, PMP1, COG3, ISW1, DCK1, ESP1, RPN1, SPT21, HSP104, SEC24, KRE33, GLO3, PRK1, SEC27, TOM1, ARF1, SEC28, SEC22, ATG18, ATG23, SSB1, MMS22, GEA2, CDH1,
TOS1, RVS167, VPS74, OCH1, SEC7, CSE4, ANY1
